# EP4 subtype prostaglandin E2 receptor binding

Organism: Gallus gallus
Source: Gene Ontology annotations
Aspect: molecular function
Evidence codes: IEA electronic annotation

Binding to an EP4 subtype prostaglandin E2 receptor.

Genes annotated directly (1):
- FEM1A (fem-1 homolog A): enables, IEA

Identifier: GO:0031867
Synonyms: prostanoid EP4 receptor binding
Parent terms: is a prostanoid receptor binding
